Organism: Homo sapiens
Source: miEAA, miRTarBase mature

microRNAs (22):
hsa-miR-4777-3p, hsa-miR-125a-3p, hsa-miR-6787-3p, hsa-miR-6790-3p, hsa-miR-764, hsa-miR-640, hsa-miR-6821-3p, hsa-miR-6736-3p, hsa-miR-130b-3p, hsa-miR-130a-3p, hsa-miR-216a-5p, hsa-miR-148b-3p, hsa-miR-301a-3p, hsa-miR-3666, hsa-miR-6854-5p, hsa-miR-454-3p, hsa-miR-148a-3p, hsa-miR-378a-5p, hsa-miR-4295, hsa-miR-301b-3p, hsa-miR-3934-5p, hsa-miR-152-3p

microRNA set: IL23R
